Organism: Homo sapiens
Source: Enrichr library DisGeNET
Set type: genes associated with a disease
Resource: https://www.disgenet.org

Genes (16):
ANKH, CDH11, COL11A2, COL2A1, EYA1, FGF10, FGFR2, FGFR3, FLNB, GJA1, HOXA2, PAX1, PORCN, POU3F4, RPS28, SIX1

Gene set: Hearing Loss, Mixed Conductive-Sensorineural
